microRNA set: ITFG3
Species: Homo sapiens
Database: miEAA, NPInter mature

microRNAs (10):
hsa-miR-4298, hsa-miR-1291, hsa-miR-3167, hsa-miR-876-5p, hsa-miR-320b, hsa-miR-1302, hsa-miR-3199, hsa-miR-3130-3p, hsa-miR-129-5p, hsa-miR-4292
